tRNA methylthiolation
Mus musculus, Gene Ontology annotations

The addition of a methylthioether group (-SCH3) to a nucleotide in a tRNA molecule.

Identifier: GO:0035600
Parent terms: is a tRNA modification
Aspect: biological process
Evidence codes: IEA electronic annotation; IMP mutant phenotype

Genes annotated directly (2):
- Cdk5rap1 (CDK5 regulatory subunit associated protein 1): involved in, IEA
- Cdkal1 (CDK5 regulatory subunit associated protein 1-like 1): acts upstream of or within, IMP (occurs in type B pancreatic cell) PMID:21841312; IMP (occurs in liver) PMID:21841312; IMP (occurs in pancreas) PMID:21841312 | involved in, IEA
